CCDC117
Homo sapiens, miEAA, miRTarBase mature

microRNAs (64):
- hsa-miR-101-5p
- hsa-miR-1245b-3p
- hsa-miR-1247-3p
- hsa-miR-128-3p
- hsa-miR-1302
- hsa-miR-139-3p
- hsa-miR-1827
- hsa-miR-219b-3p
- hsa-miR-24-3p
- hsa-miR-29a-3p
- hsa-miR-29b-3p
- hsa-miR-29c-3p
- hsa-miR-302f
- hsa-miR-30c-5p
- hsa-miR-3122
- hsa-miR-3147
- hsa-miR-3148
- hsa-miR-3185
- hsa-miR-3199
- hsa-miR-365a-5p
- hsa-miR-365b-5p
- hsa-miR-3689d
- hsa-miR-377-5p
- hsa-miR-3913-5p
- hsa-miR-3940-5p
- hsa-miR-409-3p
- hsa-miR-4298
- hsa-miR-4316
- hsa-miR-4318
- hsa-miR-4330
- hsa-miR-4425
- hsa-miR-4457
- hsa-miR-4507
- hsa-miR-4534
- hsa-miR-4639-5p
- hsa-miR-4668-5p
- hsa-miR-4722-5p
- hsa-miR-4746-3p
- hsa-miR-4768-3p
- hsa-miR-4781-3p
- hsa-miR-4802-5p
- hsa-miR-548ae-3p
- hsa-miR-548ah-3p
- hsa-miR-548aj-3p
- hsa-miR-548am-3p
- hsa-miR-548aq-3p
- hsa-miR-548at-5p
- hsa-miR-548j-3p
- hsa-miR-548x-3p
- hsa-miR-5582-3p
- hsa-miR-570-3p
- hsa-miR-6086
- hsa-miR-625-5p
- hsa-miR-6746-5p
- hsa-miR-6808-5p
- hsa-miR-6839-3p
- hsa-miR-6851-5p
- hsa-miR-6893-5p
- hsa-miR-7114-5p
- hsa-miR-7847-3p
- hsa-miR-8052
- hsa-miR-8082
- hsa-miR-877-3p
- hsa-miR-940
